Factor: ESA1 (NuA4 histone acetyltransferase complex catalytic subunit ESA1)
Species: Saccharomyces cerevisiae
Database: ChIP-Atlas target genes
Method: ChIP-seq peaks within 5 kb of the transcription start site, averaged over public experiments; at most 1,000 genes are listed

Genes ranked by mean peak score (1000):
YNR077C, YNR075C-A, PAU6, PAU18, COS10, SNO4, PAU19, HSP32, ERR3, ERR2, ERR1, TRP1, SOK1, SNQ2, GAL3, COS5, PMP2, NPP2, MMS21, GTT3, EDC3, EAF5, YME2, UBP15, ATM1,
ADH2, RPB2, PDR5, SOM1, PRB1, PCM1, HAT2, CIN8, YJR115W, LLP1, TDA4, STE24, RSM7, NNF1, ILM1, TPO1, ISA1, HSP104, GPI13, FRA1, YIL060W, YIL055C, VHR1, SNP1, RGI2,
ARC15, PRO2, MYO2, LDB19, FRT1, RPH1, RAD3, CCA1, BCK2, ADK2, YCR108C, AAD3, PAU16, URE2, PDR16, JJJ1, ELA1, CSL4, YAP1, MRPL39, GIS4, ERG6, YLR162W, YLR161W, YLR159W,
YLR159C-A, YLR157C-C, YLR156W, YLR156C-A, YLR154C-H, SHH4, RRT15, PUS5, MAS1, ASP3-4, ASP3-3, ASP3-2, ASP3-1, YPR203W, YPR202W, YHR218W, YHL049C, YFL068W, YFL067W, YFL066C, YFL065C, YFL064C, YER190C-B, YBL111C, DDI3,
DDI2, COS4, MEC1, HSL7, CKS1, AGP2, YML133C, YLL066C, YRF1-4, YHL050C, YRF1-8, YRF1-5, YRF1-1, YRF1-7, YRF1-6, YRF1-3, YRF1-2, COS1, SME1, PUP1, PET123, NFI1, MTR10, ISN1, YPR204W,
YLL067C, YHR219W, YER189W, GSR1, PRC1, LIP1, LCB1, JNM1, HER2, DYN3, YNR021W, TIM23, RCF2, ATP23, ARE2, ACC1, YLR464W, YEL076C-A, YEL076C, URA6, PAN3, GPX1, CDC16, VPH2, SRP21,
SBA1, OAC1, DGR2, TIP20, RRT6, RPL9A, ROG1, INO80, ARO2, TRE1, SPT14, CUP9, CBC2, YLR462W, YLR460C, YEL075C, PAU4, YRO2, YBR053C, RFS1, REG2, REB1, LFT1, SRC1, RAD52,
NDC1, CGI121, AMD1, IMD2, YGR035W-A, YGR035C, TIM21, RPL26B, ORM1, CAX4, ACB1, TMC1, RSB1, RAT1, ETT1, SCL1, PDR1, PAA1, MPO1, ERG4, YBL112C, PHO12, PHO11, YOL166W-A, YOL164W-A,
AAD15, NYV1, KIN2, IOC2, GIS3, TBS1, SPP381, RPB5, RIB7, CNS1, ARA1, APD1, SMX3, SEC23, GDB1, DPM1, COS7, AYT1, RPB7, PDR15, MRP20, DIT2, DIT1, YBL029C-A, STU1,
SHE1, RIB1, PET9, HEK2, AAC3, AAC1, PAU9, ZRC1, YMR242W-A, YHM2, RPL20A, RPL18A, RNT1, DFG5, CUS1, YRB2, PAU24, COS3, COS2, VMA13, TIP41, TIF5, SPO24, GLN1, ERV2,
YBL113C, MIX23, YGL230C, VID30, SHE10, SAP4, EMC4, NCS2, MLS1, DMA2, DCP2, YIR042C, VPS501, TRZ1, RPF2, NUP133, MTD1, SED4, RAD18, IMG2, CPR4, ATG15, YOL029C, YOL024W, YAP7,
MIM1, MDM38, LAG2, IFM1, UGX2, UGA3, SFA1, GLT1, ADH6, ADH5, ADH4, ADH3, ADH1, TBF1, TAF14, SPO19, NAN1, KAP120, HHO1, YDL109C, TMA17, RRP42, MSS2, KIN28, ATG18,
PGM2, PGM1, YER138W-A, ERD2, NFS1, LEU2, DCC1, YML131W, SAF1, RIF1, PPS1, PAF1, DPB3, YEH1, SOF1, PUF3, EMC6, YMD8, SUT2, REC8, ICL2, HAA1, YPR158C-C, YPL257W-A, YOL103W-A,
YML040W, YLR256W-A, YLR227W-A, YLR157C-A, YJR026W, YGR038C-A, YGR027W-A, YER137C-A, YDR365W-A, YDR261C-C, NPR2, CAN1, AVT2, NIF3, MDM34, KIP3, EDC1, COG1, CLG1, YCR087C-A, TUP1, TRX3, FIG2, CSM1, AHC2,
ABP1, YGL041C-B, YGL039W, PNC1, OCH1, HEM2, CLC1, RPC10, DSE2, YER137C, YER134C, GDI1, YDR042C, RSM10, NRG1, ENA5, ENA2, ENA1, MRPL6, IMP3, NRS1, SPT8, OSW2, MNL2, ERG3,
MIS1, RSA4, UBC8, UBC4, UBC12, UBC11, TEC1, SPT7, SEC18, PUS6, PSD2, LSO2, SNX4, NUP192, LOH1, IRC18, YPT1, YFL040W, TUB4, TUB3, TUB2, TUB1, RPO41, ACT1, MPC54,
YPR137C-A, YPL257W-B, YOL103W-B, YML039W, YLR157C-B, YJR027W, YER138C, YDR261C-D, YAR010C, SPC24, SLD7, SHH3, LPL1, CKA2, ASI1, ASE1, ASC1, ADE17, GPM2, DCD1, CRP1, PTK1, PEX1, TOP3, EST1,
ECM22, CDC42, BNA5, YOP1, APL4, YMR105W-A, GPD1, TOR2, MNN4, DMO1, RPS5, JHD2, IBA57, ATP2, SSK22, SOL2, FUB1, ERS1, SDH9, YJL043W, RTT101, GYP6, AIM22, RPA14, HOM2,
GIR2, ENT5, CTH1, CPR1, RPL35B, RPL35A, YGL204C, KEX1, SRF1, RPL41B, RDI1, PPH21, CDC53, IRC10, CMK2, TEN1, SSK1, RLP24, PAM18, NSE1, LOT6, POX1, CHC1, MRI1, CLB2,
YGR067C, ROM1, ART5, YPR137C-B, YJR028W, UTP9, PTH1, NVJ1, MDM31, LNP1, GPI16, ERG9, EGD2, CTF8, SRL1, PUS7, ESA1, ENV9, DGA1, APC5, YLR227W-B, YLR225C, IFH1, BUR2, ADY4,
YKR075C, SIS2, MSA2, ECM4, DRE2, AIM29, YIR018C-A, YIR016W, YAP5, STS1, SQT1, RPR2, MET28, GAT4, NGK1, VMA6, RPL6B, HMG2, GMC2, FPR4, YHR214W, YHR213W-B, YHR213W-A, YHR213W, YHR212W-A,
YAR068W, YAR066W, YAR064W, RPS17B, ADA2, PRP28, PEX5, SYC1, LAS17, GAC1, DCI1, VMA3, SNU13, BUD16, URA7, PRE7, MRPL16, APL3, YLL066W-B, PGK1, FUS3, ACH1, OSI1, YKL070W, STB6,
YML003W, TRM12, GLO1, KCH1, BFA1, YOL019W-A, TOS7, TLG2, ESC8, YAH1, VIK1, RPL36B, GYP5, YDR239C, SNU56, AMD2, ARO5, SNF4, PRP43, COQ8, CDC20, RRN6, FMT1, ZEO1, YOL107W,
WSC3, SHR5, MSB4, MDY2, INO4, RPS27A, YOR289W, RRP36, RDL2, RDL1, MPD1, YHP1, UTP6, UBC5, RPS18A, PPN1, CCM1, YOS1, RPS24A, PTP3, MFM1, ALD6, VID22, STP3, SEC61,
PSY3, FBP1, CTF3, CSR1, THI73, SSL1, YKL222C, YGR054W, YGR050C, UFD1, TFC4, SCM4, FMP48, NTO1, CSR2, YOS9, UBC9, TGL2, MAK21, ZPR1, SLI1, SKN1, RTA1, RIT1, DFP2,
TCB3, SIP18, PAI3, HOT1, EAR1, DDR48, ALD3, ALD2, YPR003C, PDH1, CIT3, AIM45, YPK2, LAF1, YER188C-A, YER187W, SRT1, SKN7, SET5, SCH9, SAT4, RVS161, YBR085C-A, VPS20, SEC14,
RPL19A, PDS5, CTF18, AIF1, SRP102, RSM22, MCR1, LSG1, GPM1, YKU70, NGL2, MRPL33, AEP2, YGR146C-A, RPL24B, NAT2, ECL1, ULI1, SIP5, RPS16A, RPL13B, PTR3, NDE1, MET10, ECO1,
CDC14, BBC1, YUH1, YJR098C, VPS25, URA8, SOD1, RSM26, AIM25, YDL022C-A, RTK1, DIA3, YPR158W-A, YOR142W-A, YMR051C, YML045W-A, YGR161C-C, YER159C-A, YDR316W-A, YDR098C-A, YBR012W-A, PRM9, POB3, DAK1, COG8,
VPS28, TIM50, CWC27, SSA2, PAU17, YPR071W, FPT1, TOF2, SPE3, NOT5, MED1, LTP1, FOX2, YNL046W, YNL042W-B, YIP3, LAP2, COG6, BOP3, YJL028W, YJL027C, VPS53, RRN7, RNR2, MAD2,
BET4, VPS62, BTN2, TEM1, SMA2, RPS1B, ORC1, MFT1, CLB1, SEC21, CUS2, SLD5, RSM28, PKH1, PAC11, MZM1, IZH1, UTR1, ISY1, RSC8, IRC5, TSR2, IMD3, CNA1, ATG23,
SPH1, MRPL15, CDC3, CDC25, YOR097C, RAS1, NUP1, KTR1, CRC1, TIM13, RNR4, QCR9, PBP1, OKP1, YHR140W, SPS100, RPL42B, RPL36A, CHS7, SNT309, RPL16B, RPL11A, PRE2, MRPL51, FHL1,
YPL071C, YPL068C, RGL1, MUK1, BTS1, VTC1, TDA2, NGR1, ERV15, DUR12, AME1, ALD5, USE1, SRM1, TAH11, SSC1, CYC1, ANB1, RRP45, RNH202, PMP3, PHM6, MTH1, TLD1, KTD1,
DFP1, UIP3, VOA1, VMA21, SRB5, OSM1, YPL060C-A, YJL114W, YJL113W, YHL009W-B, YHL009W-A, VMA8, PHO86, NCA3, ASF1, YGR038C-B, YDR098C-B, TCP1, GCD6, YNL095C, RPS7B, RAS2, PHO23, APP1, YJR056C,
HIT1, VPS55, NOP9, RSM27, RPS0A, GPI1, CCH1, SPT15, SCC4, UFD2, RBS1, NUS1, ARL1, ARF2, ARF1, YIH1, TAH1, PWP2, HCM1, BUD31, YMR316C-A, YMR315W-A, YMR315W, UPA2, TGL3,
PRE5, PPT1, GLC8, ELP6, DIA1, ASN2, YLR297W, YHC1, SEC72, GSP1, GCD7, ECM38, ATP14, HSL1, GFA1, APE1, RPN4, OSH2, THI4, ENP2, RIM1, YVC1, VPS21, TCB1, YLR410W-B,
YLR410W-A, YGR161W-B, YGR161W-A, YFL002W-B, YFL002W-A, YDR210W-B, YCL020W, YCL019W, AIM14, YGR109W-B, YGR109W-A, YSC84, YSC83, YIL082W-A, VPS29, THS1, SPO13, MIP6, ARD1, AIR1, RRS1, YPK1, PMU1, MYO3, RAD7,
MCM6, YNL018C, PUB1, PBI2, HEF3, SAW1, MYO4, FRT2, TSR4, TAT2, DIS3, SSM4, EMC5, CLB6, YNL033W, YNL019C, ARK1, YML054C-A, YML053C, VSB1, SUR7, SPC2, IMD4, GAL80, CYB2,
AIM32, YPS7, SBE2, PAL1, ATP22, YLR419W, URA4, RPN13, CDC73, VTC4, RPC17, MAD3, YPR127W, TOM5, SPN1, SCD6, RPS23B, NAT3, MSS18, CTF4, ANT1, YAR009C, LHP1, YGL159W, RCK1,
ARI1, AMS1, GPM3, GAG1, YLR406C-A, UTP21, RPL31B, DUS4, BLS1, ZTA1, GIP1, FMP23, YOR142W-B, YMR050C, TDA7, NOP13, MDG1, APC1, UBP3, SPI1, PEA2, THI80, SPP2, SMP3, PNO1,
MDM32, ELG1, YDR338C, TCA17, SAP155, OSW7, MRPS28, KEG1, HXT7, HXT6, FRD1, FCF1, ERJ5, GLC7, YOR394C-A, PAU22, PAU21, BRN1, YOR192C-B, TRM5, RRP4, PCL5, ERG7, ARO8, YDR034C-D
